ZNF600 (zinc finger protein 600)
Homo sapiens, ChEA3 tissue library, cervix

Content: genes co-expressed with the factor in samples of this tissue

Co-expressed genes (300):
PAIP2, HDAC9, ZNF969P, PRSS3P3, OR2A25, ERCC4, RPSAP35, FAR2, SERPINA15P, OR5B10P, RBMY2BP, IGLV3-24, ACVR2A, FAM166AP2, RP11-10F11.2, ANO5, ZNF468, XKR4, SMIM26, SCIMP, RP11-142C4.5, RP4-710L4.2, CCDC200, MED28P8, OR7E25P,
ZNF761, RP11-502F1.2, ZNF345, ZSCAN5A, PRSS3P2, RPL21P109, LRRC74BNL, RP11-212D3.2, AF213884.1, ACSL6, SAMD5, CTC-352P4.1, OR5BC1P, RP11-815I9.3, IGF1, OR5H7P, TMEM254, ZNF154, SPATA19, LSP1P3, OR5AC4P, OR5AK2, RP11-748L13.7, SIGLEC20P, TRAV28,
USP9YP14, CHMP4A, OR10Q2P, OR14K1, TRGVA, CTC-312O10.2, UBE2L5, ZNF141, IGLC6, OR5AN2P, IQANK1, FGD5, AC005154.7, SDK2, CHFR, CTTNBP2NL, TCTN2, IGKV1-35, SNX16, BEND7, LCE3A, TRAV8-5, DPPA3P3, CTD-3088G3.8, ZNF765,
OR8B8, HTR1A, TSGA13, OR5H6, KCNE3, ACSM3, LAT, ATP2C2, RGS9, SIRPB2, CD34, CDH6, CCDC146, IGKV1OR2-11, IGKV1OR2-9, POLD4, RP11-241I20.4, IGKV1D-37, OR2AT1P, TMEM18, ZNF470, SYNJ2BP-COX16, DCP1A, PGCKA1, GRIN2A,
MMP24OS, OR5G3, INTS12, MPEG1, MRPS31, RRN3P2, RPL23AP18, IRAK3, CR1, PEX5L, TMEM144, SLC28A2, RP13-644M16.4, ACYP2, PPP2R2D, ARL2BPP1, PVALB, RBMY2EP, RP11-1267H10.3, TMEM128, POM121L9P, GBGT1, OR5BB1P, RP11-468N14.09, VN1R28P,
OR1R1, RSU1P2, ZNF100, RP11-507J18.1, MEF2C, FAM153A, VN1R40P, PLD5, OR1D3P, RP11-74M13.6, PRPF18, RP11-350E12.6, KCNMB1, CFAP91, BLNK, USP17L1, RP11-810K23.6, TRAC, OR5H4P, BCDIN3D, ZNF737, ANXA4, ADH6, GANC, AC171558.2,
IGKV2-4, IGKV7-3, RASA4B, CTD-2210A23.1, OR5B15P, OR7E35P, ANKRD36BP1, ICA1, IFNAR2, NAALADL2, TRAJ37, GABRG3, VN1R34P, AC007327.6, AKTIP, FAM166AP4, ZNF875, GABARAP, AARD, RPL23AP87, ZNF883, DNAJB13, MALRD1, NUDT7, MED4,
AMY1A, NBDY, FAM161B, ZNF813, NEUROD6, RP11-403D15.1, GSTM5P1, ASRGL1, OR13C9, OR9G2P, VN1R25P, TRBV11-3, RP11-1267H10.4, ELN, TRAJ54, BMS1P17, RP11-643G16.4, IL36RN, SPECC1L-ADORA2A, UHRF2P1, APOBEC3G, SLC8A1, B3GNT7, RP11-1360M22.2, CCDC192,
OR10J2P, LINC00674, B3GALT1, SLC25A34, AC103563.5, RSU1, ZNF22, RP1-267D11.1, MT1L, AC025335.1, HYDIN, RP11-618I10.1, OR10G2, MYB, TMSB15B, FAM117A, PPP1R2P5, RP11-179A10.3, ZNF321P, CBLN4, RP4-736I12.1, MRPS31P5, MICE, TMEM191C, VXN,
SNAPC1, DLEC1, LANCL3, VN1R78P, ROCK1, ZNF43, ZNF208, PLEKHO1, TRPV5, DEFA5, RP11-497H16.7, RP11-368M16.7, NXF2, AC006466.5, OR2AS1P, OR2W5, RP1-81D8.6, RP11-622A1.1, RP11-651K21.1, RP11-719K4.3, RP11-790I12.6, RPL39P, FLVCR2, HDX, NEFLP1,
RPL29P32, RPL17P19, FAM110B, OR6B1, RP11-98L5.5, PPATP2, OR3A5P, RP11-97N10.1, MTLN, STAT4, RP11-108M9.5, AC007237.2, RP11-151G12.2, MT1X, RP11-583F24.7, KHDRBS2, OR8G7P, LARP7, FRMPD3, IGLV5-48, IGHV3OR16-11, RP11-513O17.1, C10orf143, GLYCAM1, DFFB,
LAP3, GATM, VENTXP7, IGLV3-12, KCTD1, ARSLP1, DCUN1D3, F13A1, AC245015.1, PABPC1L2B, AAMDC, RP3-370M22.8, ZNF536, APOBEC3F, AF228730.8, NCAM1, AC129778.2, SERPINB8, MYADM, R3HDM2, RHEX, PDXDC2P, RNF2, AC243587.1, HMGN2P5
